Highly expressed in Fibroblast heart fetal
Homo sapiens, miEAA, Cellular miRNAome Highly expressed mature

microRNAs (11):
hsa-miR-125b-5p hsa-miR-100-5p hsa-miR-27a-3p hsa-miR-99b-5p hsa-miR-92a-3p hsa-let-7f-5p hsa-miR-22-3p hsa-let-7a-5p hsa-miR-127-3p hsa-miR-21-5p hsa-miR-143-3p
